Organism: Homo sapiens
Source: miEAA, miRTarBase mature

microRNAs (51):
- hsa-miR-619-3p
- hsa-miR-7156-3p
- hsa-miR-19b-3p
- hsa-miR-378d
- hsa-miR-378a-3p
- hsa-miR-5680
- hsa-miR-200c-3p
- hsa-miR-451a
- hsa-miR-155-5p
- hsa-miR-340-5p
- hsa-miR-580-3p
- hsa-miR-378e
- hsa-miR-1269b
- hsa-miR-103a-3p
- hsa-miR-107
- hsa-miR-5695
- hsa-miR-1301-3p
- hsa-miR-7157-5p
- hsa-miR-429
- hsa-miR-515-5p
- hsa-miR-3690
- hsa-miR-378i
- hsa-miR-378b
- hsa-miR-4700-3p
- hsa-miR-378h
- hsa-miR-5047
- hsa-miR-378c
- hsa-miR-539-5p
- hsa-miR-490-3p
- hsa-miR-375-3p
- hsa-miR-935
- hsa-miR-200b-3p
- hsa-miR-877-5p
- hsa-miR-4477b
- hsa-miR-422a
- hsa-miR-1269a
- hsa-miR-519d-5p
- hsa-miR-27b-3p
- hsa-miR-651-3p
- hsa-miR-4740-5p
- hsa-miR-378f
- hsa-miR-19a-3p
- hsa-miR-1288-3p
- hsa-miR-6516-5p
- hsa-miR-4310
- hsa-miR-27a-3p
- hsa-miR-4515
- hsa-miR-519e-5p
- hsa-miR-195-5p
- hsa-miR-192-3p
- hsa-miR-526b-5p

microRNA set: CAB39
